# non-syndromic intellectual disability

Organism: Homo sapiens
Source: Alliance of Genome Resources disease annotations
Evidence codes: IEA electronic annotation

An intellectual disability that is characterized by the absence of associated medical and behavioral signs and symptoms.

Associated genes (2):
- TECR (trans-2,3-enoyl-CoA reductase): implicated via orthology, IEA based on TSC13 (Sce)
- TECRL (trans-2,3-enoyl-CoA reductase like): implicated via orthology, IEA based on TSC13 (Sce)

Further genes annotated to more specific terms (37):
THADA, RHOXF1, HUWE1, USP27X, FTSJ1, SRPK3, DLG3, FGD1, IQSEC2, STEEP1, OGT, ZMYM3, SYN1, PAK3, SLITRK2, ZNF711, SYP, FRMPD4, ARX, KIF4A, NEXMIF, BRWD3, CSTF2, TSPAN7, ESX1,
FGF13, ACSL4, ALX4, ACSL3, GDI1, RAB39B, KLHL15, IL1RAPL1, USP9X, RPS6KA3, RHOXF2B, MID2

Identifier: DOID:0050889
Parent terms: is a intellectual disability
Child terms with annotated genes: non-syndromic X-linked intellectual disability (37)
